ZNF283 (zinc finger protein 283)
Homo sapiens, ChEA3, GTEx co-expression library

Content: the 300 genes whose expression follows the factor's most closely across GTEx samples

Co-expressed genes (300):
ZNF221, ZNF225, ZSCAN20, PUS7L, ZNF84, RAB3GAP2, CASP8AP2, USP45, FAM133B, MTX3, ZNF234, METTL15, ZSCAN23, ZNF45, LINC00630, ZNF527, ZNF17, ZNF566, ZNF132, ZNF286A, PRIMPOL, POMK, ZNF790, ZNF112, ZNF354C,
ZNF623, ZNF322, SPIN3, ZNF347, TRPM7, MBTPS2, FBXO22, PAXIP1-AS2, PCDHGA6, TIGD7, ANAPC1, ZNF625, ICE1, ALG11, TRMT61B, SKIC3, SNRNP48, KRR1, ZNF286B, BIVM, ZNF567-DT, TEFM, PCDHGA7, ZNF699, MAP3K7,
AASDH, TRIM32, INTS2, ALG10B, RAD50, MED1, TAS2R19, SLC16A1-AS1, ZCCHC4, ZNF501, ZFP37, DSCC1, FAM156B, KIAA1586, ZFP30, ZNF260, ZNF337, POP1, TAF1A, PCDHGB3, PTCD2, ZNF224, CHAMP1, ZNF146, ZNF674,
ZNF337-AS1, ZNF484, ZNF785, ZNF573, ZNF585A, ANKRD26, TYW3, ZNF235, GPALPP1, NANP, ZNF227, ZNF530, ASCC3, PGBD4, SHPRH, YY2, ZNF718, ZNF614, ZFP82, GOPC, ALKBH8, NKAPD1, GLMN, PURA, APOOL,
ZNF670-ZNF695, ALG10, ZNF70, FKBP14, MTBP, ATRX, FERRY3, SIKE1, DHX33, PCDHGA11, UTP23, ZNF491, ZNF32-AS2, ZNF772, ZNF155, WDR89, ZNF253, ZNF81, SNHG21, CDC23, RIOK2, ZNF420, ZNF568, EDA2R, PCDHGB4,
WDCP, RBAK, GIN1, GTF2H3, GTPBP10, EMC1, RPAP2, DNAJC9, ZNF550, KLHL9, ZKSCAN8P1, ZNF461, ZNF197, GNPDA2, ZNF805, ZCCHC9, ZNF175, CYB5R5, SLC9A7, KRABD5, EPRS1, TAS2R14, ZXDA, ZNF28, FIGNL1,
PPAT, POLR1G, TAS2R31, GPATCH8, OSGEPL1, TAS2R5, EIF2AK4, SOCS5, ZNF567, SART3, SLX4IP, DCAF17, ZNF549, ZNF619, DPH5, PLEKHA8, RALGAPA1P1, ZBTB38, FKTN, ZNF417, POGLUT2, ZNF480, BDP1, TUBGCP4, FANCB,
ZNF485, BAZ1B, NAA15, MTERF1, LNPEP, ZNF77, ARSK, ZNF37A, TRIM44, HEATR6, LINC00471, ZNF665, ZNF383, ZIK1, LYSMD3, ZC3HAV1L, ANKRD13C, DEK, RNASEH1, MTERF3, ANKRD17, DUSP12, SRSF10, ZNF816, SMG1P6,
EXOSC2, METTL18, RBM12B, TMSB15B, LARS1, MTDH, ZBTB41, STAM-DT, ZNF891, ZSCAN21, YAE1, SLC7A6OS, ZNF284, EFR3A, ERCC8, GEMIN2, WDR75, CHM, BRCC3, ZZZ3, SHQ1, RECQL, METTL2A, DNAJC24, OTUD6B,
UBE3D, AP4E1, TNPO1, TAF2, SMARCAD1, TAS2R20, ZNF749, ZNF287, RFXAP, ZC3H12C, DDX6, ZNF134, SPIN2B, TRNT1, ZNF519, PCDHGA5, PCDHGA8, ZNF879, ABCE1, MTREX, CWC22, BRIX1, LRP12, ZNF850, MCM3AP-AS1,
AIRIM, STARD4-AS1, WDR36, POLR1F, ZNF510, MIR4453HG, HDX, TMEM219, TARS1, LRCH3, ZEB1-AS1, ZNF773, ZNF620, ATF1, CFL1P1, NUDT6, UGDH-AS1, POLA1, POLK, ABCB10, ZBTB6, UXT-AS1, NKAPP1, THUMPD2, CENPQ,
PURB, TSEN2, TSTD2, PCDHGA1, NOL11, TSLIG2, SP2-AS1, EEA1, DNAAF10, MRPS27, FBXO5, CHD9, ERCC6, GPR180, TTC21B, ARL14EP, PCDHGA4, DHX29, ZFP69B, RBM27, COPS2, TSTD3P, SLC25A46, CFAP418, LATS1
